GO term: regulation of synaptic vesicle lumen acidification
Species: Macaca mulatta
Database: Gene Ontology annotations
Description: Any process that modulates the frequency, rate or extent of synaptic vesicle lumen acidification.
Identifier: GO:1901546
Synonyms: regulation of synaptic vesicle lumen pH reduction; regulation of synaptic vesicle lumen proton loading
Parent terms: is a regulation of proton transport
Regulates: regulates synaptic vesicle lumen acidification
Aspect: biological process
Evidence codes: IBA biological aspect of ancestor

Genes annotated directly (1):
- DMXL2 (Dmx like 2): involved in, IBA
